regulation of base-excision repair (GO:1905051)
Homo sapiens, miEAA, GO Annotations indirect mature

microRNAs (78):
- hsa-let-7a-5p
- hsa-miR-1225-3p
- hsa-miR-1225-5p
- hsa-miR-1229-5p
- hsa-miR-1253
- hsa-miR-125b-5p
- hsa-miR-128-3p
- hsa-miR-129-1-3p
- hsa-miR-129-2-3p
- hsa-miR-1301-3p
- hsa-miR-1303
- hsa-miR-130a-3p
- hsa-miR-130b-3p
- hsa-miR-149-5p
- hsa-miR-193b-3p
- hsa-miR-21-5p
- hsa-miR-216b-5p
- hsa-miR-221-5p
- hsa-miR-223-3p
- hsa-miR-301a-3p
- hsa-miR-301b-3p
- hsa-miR-302a-3p
- hsa-miR-302b-3p
- hsa-miR-302c-3p
- hsa-miR-302d-3p
- hsa-miR-302e
- hsa-miR-30b-5p
- hsa-miR-31-5p
- hsa-miR-3123
- hsa-miR-3128
- hsa-miR-3189-3p
- hsa-miR-335-5p
- hsa-miR-339-5p
- hsa-miR-3529-5p
- hsa-miR-365a-5p
- hsa-miR-365b-5p
- hsa-miR-3666
- hsa-miR-372-3p
- hsa-miR-373-3p
- hsa-miR-375-3p
- hsa-miR-379-5p
- hsa-miR-3925-5p
- hsa-miR-4295
- hsa-miR-4451
- hsa-miR-4475
- hsa-miR-4536-5p
- hsa-miR-454-3p
- hsa-miR-4650-3p
- hsa-miR-4670-3p
- hsa-miR-4687-5p
- hsa-miR-4696
- hsa-miR-4775
- hsa-miR-4799-5p
- hsa-miR-484
- hsa-miR-519a-3p
- hsa-miR-519b-3p
- hsa-miR-519c-3p
- hsa-miR-520a-3p
- hsa-miR-520b-3p
- hsa-miR-520c-3p
- hsa-miR-520d-3p
- hsa-miR-520e-3p
- hsa-miR-555
- hsa-miR-577
- hsa-miR-580-3p
- hsa-miR-6077
- hsa-miR-6079
- hsa-miR-615-3p
- hsa-miR-619-3p
- hsa-miR-6770-5p
- hsa-miR-6779-3p
- hsa-miR-6809-5p
- hsa-miR-7-5p
- hsa-miR-708-5p
- hsa-miR-7851-3p
- hsa-miR-8073
- hsa-miR-874-3p
- hsa-miR-93-3p
